# microtubule nucleation by microtubule organizing center (GO:0051418)

Organism: Drosophila melanogaster
Source: FlyEnrichr library GO Biological Process 2018
Set type: genes annotated to a Gene Ontology biological process

Genes (9):
asp Grip128 Grip163 Grip75 Grip84 Grip91 polo t-Grip84 t-Grip91
